dendrite development
Mus musculus, miEAA, miRPathDB GO Biological process mature

microRNAs (2):
mmu-miR-186-5p mmu-miR-142a-5p
